Organism: Homo sapiens
Source: miEAA, NPInter mature

microRNAs (9):
- hsa-miR-663a
- hsa-miR-1908-5p
- hsa-miR-3121-3p
- hsa-miR-4328
- hsa-miR-4318
- hsa-miR-30b-3p
- hsa-miR-4282
- hsa-miR-205-3p
- hsa-miR-513a-3p

microRNA set: CCPG1
